# mesenchymal stromal cell of Wharton's jelly, placenta

Organism: Homo sapiens
Source: Human Reference Atlas ASCT+B tables
Organ: placenta
References: https://doi.org/10.3390/cells1041061; https://doi.org/10.1016/j.jcyt.2017.03.001; https://doi.org/10.1186/s13287-017-0757-1; https://doi.org/10.1095/biolreprod51.4.739; https://doi.org/10.1095/biolreprod.108.075226

Gene markers (4):
CD44, ENG, NT5E, THY1

Located in: mesenchyme of umbilical cord (Wharton's jelly)
